Organism: Mus musculus
Source: miEAA, miRPathDB GO Biological process mature

microRNAs (12):
- mmu-miR-135b-5p
- mmu-miR-466n-3p
- mmu-miR-582-5p
- mmu-miR-23a-3p
- mmu-miR-23b-3p
- mmu-miR-449c-5p
- mmu-miR-511-5p
- mmu-miR-449b
- mmu-miR-532-5p
- mmu-miR-135a-5p
- mmu-miR-3078-5p
- mmu-miR-669m-3p

microRNA set: myeloid cell differentiation
